Phenotype: lateral mesoderm development
Species: Danio rerio
Database: ZFIN single-gene phenotypes, by affected structure or process
Description: The process whose specific outcome is the progression of the lateral mesoderm over time, from its formation to the mature structure.
Identifier: GO:0048368
Synonyms: lateral plate mesoderm development
Parent terms: is a mesoderm development; is a mesenchyme development
Child terms with annotated genes: determination of left/right asymmetry in lateral mesoderm (47); lateral mesoderm morphogenesis (4)
Aspect: biological process

Genes whose perturbation gives this phenotype (4):
- mta3 (metastasis associated 1 family, member 3): (disrupted) WT + MO2-mta3 ZDB-PUB-091101-28; (disrupted) WT + MO1-mta3 ZDB-PUB-091101-28
- dld (deltaD): (disrupted) dld<tr233/tr233> ZDB-PUB-101011-17
- notch1a (notch receptor 1a): (disrupted) notch1a<tp37/tp37> ZDB-PUB-101011-17
- dlc (deltaC): (disrupted) dlc<tit446/tit446> ZDB-PUB-101011-17

Further genes annotated to more specific terms (47):
apela apln aplnra aplnrb arl13b atp6ap1b atr camk2a camk2b2 camk2g1 chrd cobl cxcl12b cxcr4a daw1 dcaf7 dmrt2a dnaaf1 dyrk1b enpp2 fgf2 fto furina gpr22a ikzf5
itgb1b lamb1a lpar3 mcamb noto nphp3 nphp4 osr1 pard3ab pkd2 rab23 rock2b ryr3 sdc2 septin6 setdb2 sox17 spaw tbxta ugdh vangl2 wtip
